smooth muscle contractile fiber
Sus scrofa, Gene Ontology annotations

The contractile fiber of smooth muscle cells.

Identifier: GO:0030485
Parent terms: is a contractile muscle fiber
Aspect: cellular component
Evidence codes: IEA electronic annotation

Genes annotated directly (2):
- IDO1 (indoleamine 2,3-dioxygenase 1): located in, IEA
- PECAM1 (platelet and endothelial cell adhesion molecule 1): located in, IEA
